# ptpn6

Organism: Homo sapiens
Source: Harmonizome dataset GeneRIF Biological Term Annotations
Set type: biological term
Association: gene-biological term associations from literature-supported statements describing functions of genes
Measurement: association by literature curation

protein tyrosine phosphatase, non-receptor type 6. The protein encoded by this gene is a member of the protein tyrosine phosphatase (PTP) family. PTPs are known to be signaling molecules that regulate a variety of cellular processes including cell growth, differentiation, mitotic cycle, and oncogenic transformation. N-terminal part of this PTP contains two tandem Src homolog (SH2) domains, which act as protein phospho-tyrosine binding domains, and mediate the interaction of this PTP with its substrates. This PTP is expressed primarily in hematopoietic cells, and functions as an important regulator of multiple signaling pathways in hematopoietic cells. This PTP has been shown to interact with, and dephosphorylate a wide spectrum of phospho-proteins involved in hematopoietic cell signaling. Multiple alternatively spliced variants of this gene, which encode distinct isoforms, have been reported. [provided by RefSeq, Jul 2008] (NCBI Entrez Gene Database, 5777)

Genes (4):
TP53 NTRK1 ZAP70 PTPN6
